# cfa-miR-377

Organism: Canis lupus familiaris
Source: miRDB v6.0
Method: targets predicted by MirTarget, scored from 50 to 100; a score above 80 is most likely real

Predicted targets, score 80 to 90 (18):
PPIL2 ADA2 PATJ TM6SF1 ANK1 TMEM167A DDA1 EYA1 SHH C27H12orf71 PTPRG EIF4A1 ASIC1 COL10A1 PTCHD4 INTS7 ROBO1 TNFSF8

Predicted targets, score 90 to 100 (4):
CDK14 FYCO1 GPC2 NCOR1

Transcript models since retired from RefSeq, score 80 or more (52):
- XM_005628493
- XM_014113871
- XM_544814
- XM_014120060
- XM_014120058
- XM_005638752
- XM_014109753
- XM_005628495
- XM_014108459
- XM_014113873
- XM_014120051
- XM_014120056
- XM_014118507
- XM_014109300
- XM_014120050
- XM_014109299
- XM_014118946
- XM_014120049
- XM_005636140
- XM_014116331
- XM_005636139
- XM_005637036
- XM_014109754
- XM_014113872
- XM_014113627
- XM_005620231
- XM_005638039
- XM_014109752
- XM_005636138
- XM_005639913
- XM_014120059
- XM_014120055
- XM_005638040
- XM_014120052
- XM_014120053
- XM_014118506
- XM_005636141
- XM_844201
- XM_014120054
- XM_014120057
- XM_014110313
- XM_014108830
- XM_014109756
- XM_014109750
- XM_005638751
- XM_005632634
- XM_005637037
- XM_014113623
- XM_014109751
- XM_005636142
- XM_014109304
- XM_014121861
